abnormal round window morphology
Mus musculus, Mouse Genome Informatics, Mammalian Phenotype annotations of single-gene genotypes

any structural anomaly of the opening on the medial wall of the middle ear leading into the cochlea, closed in life by the secondary tympanic membrane; it serves to regulate fluid pressure in the inner ear

Identifier: MP:0004480
Synonyms: abnormal cochlear window; abnormal fenestra cochleae; abnormal fenestra of the cochlea; abnormal fenestra rotunda
Parent terms: is a abnormal inner ear morphology; is a abnormal middle ear morphology; is a abnormal cranial foramen morphology; is a abnormal temporal bone petrous part morphology
Child terms with annotated genes: decreased round window size (4); absent round window (3)

Genes whose perturbation gives this phenotype (4):
- Enpp1 (ectonucleotide pyrophosphatase/phosphodiesterase 1): Enpp1<asj>/Enpp1<asj> PMID:27959908
- Chd7 (chromodomain helicase DNA binding protein 7): Chd7<Flo>/Chd7<+> PMID:15353999; Chd7<Whi>/Chd7<+> PMID:15916118
- Crsl: Crsl/Crsl<+> PMID:15916118
- Rpl38 (ribosomal protein L38): Rpl38<Ts>/Rpl38<+> PMID:21062742

Further genes annotated to more specific terms (2):
Pax8, Fgfr1
